microRNA set: muscle attachment (GO:0016203)
Species: Homo sapiens
Database: miEAA, GO Annotations indirect mature

microRNAs (8):
hsa-miR-1229-3p, hsa-miR-142-3p, hsa-miR-155-5p, hsa-miR-18a-3p, hsa-miR-222-3p, hsa-miR-29a-3p, hsa-miR-30a-5p, hsa-miR-423-5p
